Gene list: TG(24:0/20:3n6/24:1(15Z))
Species: Homo sapiens
Database: Harmonizome dataset HMDB Metabolites of Enzymes
Link: http://www.hmdb.ca/metabolites/HMDB47445
Set type: metabolite
Association: protein-metabolite associations by manual literature curation
Measurement: association by literature curation

Genes (34):
DGAT1, P4HB, MGLL, PNPLA4, APOB, APOA1, LIPE, MOGAT3, PNPLA3, CES1, LPL, CEL, CPT1A, LIPC, CPT1B, CPT2, LIPF, PLB1, PNLIPRP1, APOA5, LIPA, MTTP, MOGAT2, LIPG, CD36,
APOE, APOC3, PNLIP, MOGAT1, APOA4, SLC27A1, CETP, PNLIPRP2, DGAT2
